Organism: Rattus norvegicus
Source: Rat Genome Database disease ontology annotations
Evidence codes: ISO sequence orthology

Genes annotated directly (2):
- Smo (smoothened, frizzled class receptor): ISO from CTD; ISO from OMIM; ISO from ClinVar PMID:25741868
- Gli3 (GLI family zinc finger 3): ISO from ClinVar PMID:25741868

Disease: Pallister-Hall-like Syndrome
Identifier: DOID:9007660
Synonyms: hamartoma of the hypothalamus; hypothalamic hamartoma; hypothalamic hamartomas; PHLS
Parent terms: is a hypothalamic disease; is a hamartoma
